# amyloid-beta binding

Organism: Macaca mulatta
Source: Gene Ontology annotations
Aspect: molecular function
Evidence codes: IBA biological aspect of ancestor; IEA electronic annotation; ISS sequence or structural similarity

Binding to an amyloid-beta peptide/protein.

Genes annotated directly (5):
- CHRNA7 (cholinergic receptor nicotinic alpha 7 subunit): enables, IEA; ISS
- COL25A1 (collagen type XXV alpha 1 chain): enables, IBA; IEA
- ITM2B (integral membrane protein 2B): enables, IBA; IEA
- MSR1 (macrophage scavenger receptor 1): enables, IBA; IEA
- TGFB2 (transforming growth factor beta 2): enables, ISS; IEA

Genes annotated directly: enables, IEA; IBA (4):
APBB3, ITM2C, APBB1, APBB2

Genes annotated directly: enables, IEA (38):
FZD5 GSAP FZD4 AGER PFDN1 INSR CD74 DLGAP3 PCSK1N CRYAB FBXO2 TREM2 GPRASP2 CD36 PFDN5 SCARB1 CLSTN1 ADRB2 LDLR PFDN6 FPR2 EPHB2 TLR2 TM2D1 LDLRAD3
PRNP BACE1 SORL1 PFDN4 ITGA2 ATP1A3 APOE PFDN2 CLU APOA1 CST3 LDLRAP1 CALCR

Genes annotated directly: enables, IBA (5):
APBA1, APBA2, APBA3, ITGB2, ITM2A

Identifier: GO:0001540
Synonyms: beta-amyloid binding
Parent terms: is a peptide binding
